Curated Gene Ontology annotations of one organism
Evidence codes: ISS sequence or structural similarity

cytoplasm (cellular component, GO:0005737)
- SRY (Sex-determining region Y protein): located in, ISS

mitochondrial inner membrane (cellular component, GO:0005743)
- MT-CYB (Cytochrome b): located in, ISS
- MT-CO2 (Cytochrome c oxidase subunit 2): located in, ISS
- MT-ND2 (NADH-ubiquinone oxidoreductase chain 2): located in, ISS
- MT-ND4L (NADH-ubiquinone oxidoreductase chain 4L): located in, ISS
- MT-ND4 (NADH-ubiquinone oxidoreductase chain 4): located in, ISS
- MT-ND3 (NADH-ubiquinone oxidoreductase chain 3): located in, ISS
- MT-ND5 (NADH-ubiquinone oxidoreductase chain 5): located in, ISS
- MT-ND6 (NADH-ubiquinone oxidoreductase chain 6): located in, ISS
- MT-CO3 (Cytochrome c oxidase subunit 3): located in, ISS
- MT-ND1 (NADH-ubiquinone oxidoreductase chain 1): located in, ISS
- MT-CO1 (Cytochrome c oxidase subunit 1): located in, ISS

nuclear speck (cellular component, GO:0016607)
- SRY: located in, ISS

nucleus (cellular component, GO:0005634)
- SRY: located in, ISS

proton-transporting ATP synthase complex (cellular component, GO:0045259)
- MT-ATP8 (ATP synthase F(0) complex subunit 8): part of, ISS
- MT-ATP6 (ATP synthase F(0) complex subunit a): part of, ISS

respiratory chain complex I (cellular component, GO:0045271)
- MT-ND4L: part of, ISS

respiratory chain complex IV (cellular component, GO:0045277)
- MT-CO2: part of, ISS
- MT-CO3: part of, ISS
- MT-CO1: part of, ISS

NADH dehydrogenase (ubiquinone) activity (molecular function, GO:0008137)
- MT-ND2: enables, ISS
- MT-ND4L: enables, ISS
- MT-ND4: enables, ISS
- MT-ND3: enables, ISS
- MT-ND5: enables, ISS
- MT-ND6: enables, ISS
- MT-ND1: enables, ISS

cytochrome-c oxidase activity (molecular function, GO:0004129)
- MT-CO2: enables, ISS; contributes to, ISS
- MT-CO3: enables, ISS
- MT-CO1: enables, ISS; contributes to, ISS

proton channel activity (molecular function, GO:0015252)
- MT-ATP6: enables, ISS

mitochondrial electron transport, NADH to ubiquinone (biological process, GO:0006120)
- MT-ND2: involved in, ISS
- MT-ND4: involved in, ISS
- MT-ND3: involved in, ISS
- MT-ND5: involved in, ISS
- MT-ND6: involved in, ISS
- MT-ND1: involved in, ISS

mitochondrial respiratory chain complex I assembly (biological process, GO:0032981)
- MT-ND2: involved in, ISS
- MT-ND4: involved in, ISS
- MT-ND5: involved in, ISS
- MT-ND6: involved in, ISS
- MT-ND1: involved in, ISS

proton motive force-driven ATP synthesis (biological process, GO:0015986)
- MT-ATP6: involved in, ISS

proton transmembrane transport (biological process, GO:1902600)
- MT-ATP6: involved in, ISS

respiratory chain complex IV assembly (biological process, GO:0008535)
- MT-CO3: involved in, ISS

Organism: Balaenoptera musculus
